Organism: Homo sapiens
Source: Harmonizome dataset HMDB Metabolites of Enzymes
Set type: metabolite
Association: protein-metabolite associations by manual literature curation
Measurement: association by literature curation

Genes (34):
- APOA1 (apolipoprotein A1)
- APOA4 (apolipoprotein A4)
- APOA5 (apolipoprotein A5)
- APOB (apolipoprotein B)
- APOC3 (apolipoprotein C3)
- APOE (apolipoprotein E)
- CD36 (CD36 molecule (CD36 blood group))
- CEL (carboxyl ester lipase)
- CES1 (carboxylesterase 1)
- CETP (cholesteryl ester transfer protein)
- CPT1A (carnitine palmitoyltransferase 1A)
- CPT1B (carnitine palmitoyltransferase 1B)
- CPT2 (carnitine palmitoyltransferase 2)
- DGAT1 (diacylglycerol O-acyltransferase 1)
- DGAT2 (diacylglycerol O-acyltransferase 2)
- LIPA (lipase A, lysosomal acid type)
- LIPC (lipase C, hepatic type)
- LIPE (lipase E, hormone sensitive type)
- LIPF (lipase F, gastric type)
- LIPG (lipase G, endothelial type)
- LPL (lipoprotein lipase)
- MGLL (monoglyceride lipase)
- MOGAT1 (monoacylglycerol O-acyltransferase 1)
- MOGAT2 (monoacylglycerol O-acyltransferase 2)
- MOGAT3 (monoacylglycerol O-acyltransferase 3)
- MTTP (microsomal triglyceride transfer protein)
- P4HB (prolyl 4-hydroxylase subunit beta)
- PLB1 (phospholipase B1)
- PNLIP (pancreatic lipase)
- PNLIPRP1 (pancreatic lipase related protein 1)
- PNLIPRP2 (pancreatic lipase related protein 2 (gene/pseudogene))
- PNPLA3 (patatin like domain 3, 1-acylglycerol-3-phosphate O-acyltransferase)
- PNPLA4 (patatin like domain 4, phospholipase and triacylglycerol lipase)
- SLC27A1 (solute carrier family 27 member 1)

Gene list: TG(16:1(9Z)/22:6(4Z,7Z,10Z,13Z,16Z,19Z)/18:3(6Z,9Z,12Z))
Link: http://www.hmdb.ca/metabolites/HMDB49037
